GO term: peptidase activator activity
Species: Arabidopsis thaliana
Database: Gene Ontology annotations
Description: Binds to and increases the activity of a peptidase.
Identifier: GO:0016504
Parent terms: is a enzyme activator activity; is a peptidase regulator activity
Child terms with annotated genes: deubiquitinase activator activity (2)
Aspect: molecular function
Evidence codes: IBA biological aspect of ancestor; IEA electronic annotation

Genes annotated directly (1):
- PA200 (proteasome activating protein 200): enables, IEA; IBA

Further genes annotated to more specific terms (2):
AT2G37160, AT3G53390
